HOXA2
Homo sapiens, Harmonizome dataset JASPAR Predicted Human Transcription Factor Targets 2025

homeobox A2. In vertebrates, the genes encoding the class of transcription factors called homeobox genes are found in clusters named A, B, C, and D on four separate chromosomes. Expression of these proteins is spatially and temporally regulated during embryonic development. This gene is part of the A cluster on chromosome 7 and encodes a DNA-binding transcription factor which may regulate gene expression, morphogenesis, and differentiation. The encoded protein may be involved in the placement of hindbrain segments in the proper location along the anterior-posterior axis during development. [provided by RefSeq, Jul 2008] (NCBI Entrez Gene Database, 3199)

Link: https://ncbi.nlm.nih.gov/gene/3199
Set type: transcription factor
Association: target gene-transcription factor associations predicted using known transcription factor binding site motifs
Measurement: association by computational motif search

Genes (2002):
AKAP17A, TMEM225B, CACNG8, H4C15, OR8I2, CFAP73, CELF5, API5, DDI2, OR8H2, OR2L5, OR4Q2, CCDC172, OR4K17, GABRA1, CYLC2, ITGA10, COPS2, ZNF536, DUXB, OR8H3, PRR20E, CXCL10, TTC8, LIPI,
NPVF, GRIA1, GRID2, TRPA1, DEFB112, OR4F15, OR51A7, P2RY12, ZNF160, SLC34A2, TAAR8, OR8U1, FCRLB, RFPL4AL1, ZFAND2B, CPNE2, OR4F17, SMARCAD1, MAPRE2, GOLGA8T, GOLGA8H, GOLGA8J, CD200R1, FABP9, STRADB,
OR2L2, GPHRA, GLMN, OR4P4, DEFB114, OR5T1, OR2T11, OR5AR1, RGS21, RRH, LGSN, OR6C6, LRRC69, PTPMT1, H2AP, PNKD, VAMP7, PDK4, CST8, RIPOR1, GOLGA8N, SLC9A4, RFPL4A, GMNC, RRAGB,
SPRYD4, MEF2C, OR10K2, TRAFD1, PEX7, H3C7, TRIM64, FMO4, POLR1B, EYS, OR4M2B, DTHD1, ADH7, TAS2R10, TAX1BP1, SPTA1, PMEL, DEFB110, MRNIP, NNT, OR5AL1, OR4N5, PCDHB11, PCNX4, OR1C1,
OR5T3, DHRS2, TBX5, TM9SF4, TACC1, ENAM, DEFB113, KCNMB3, KRTAP2-2, CDC14A, LRRC19, OR6C3, KNL1, DNASE2B, DMTF1, IFIT3, CDH19, OR4E2, SCPPPQ1, COQ5, CPM, SLC44A2, DOT1L, PP2D1, GPR141,
HTR3E, DNAI7, FGF12, MRPL48, TUSC3, OR10K1, SLC15A5, NIPSNAP3A, ZFHX4, SLC38A1, GMNN, FOXC2, SSU72L6, TAAR9, NDNF, GJE1, DNM3, ZRANB1, ZNF124, CNTNAP2, BUB1B-PAK6, PLN, SLC25A46, FAM47E-STBD1, HECA,
TSPAN19, LRRN3, RNASE9, LRRIQ1, FNDC7, MSR1, KCNJ2, SNRPN, TMEM178A, CATSPERB, IFNG, PITRM1, CRISP2, VSIG2, ZFP37, NPFFR2, OSTN, SSU72L5, RBM27, KLHL41, IFNE, GIMD1, TMPRSS11D, PTP4A1, MON1B,
CRNKL1, OR10A4, OR52J3, OR2A7, LYRM9, CCR2, MRPS35, RXFP2, CRLF2, DSCAM, WFDC10A, PGC, PCDHGB7, OR10A7, PCDHB15, TSLIG3B, SMIM30, SPINT4, OR6C2, CARD18, OR11H4, OR4M1, FFAR4, ATP6V0D2, OR2T5,
CFAP126, TRAK2, EYA4, CFAP54, PBX1, OR4C13, STXBP3, GOLGA8B, B4GALNT2, FOSB, CARD8, OR4C16, KLRC4, IL17F, OR5D18, TEX50, HTR3A, VCX3B, ACSM3, LYPLAL1, TGFBR1, PMPCB, PCDHA8, FGB, HIGD1B,
NCR1, CDH15, RPL38, OR2A12, KRTAP20-3, PSG8, OR2K2, FGG, RNF220, COPS4, CPA4, MED12, SLC1A6, ETFRF1, TRAPPC3L, WDR76, MFAP1, ZMPSTE24, ASB11, CCDC152, CLDN12, GOLGA1, VPS72, OR5L1, OR4C6,
NR2F2, RNF20, PGAP4, ETFBKMT, GSTA5, GNG11, CD200R1L, NKAPL, SULT1E1, PCDHA10, LPAR4, TRPM8, MFN1, FRMPD4, CR2, APOOL, SLCO1B3, KLB, MIPEP, CAPN7, RBM33-DT, ARTN, GRWD1, GIMAP2, MYH4,
FCER1A, SFTA2, LYG2, OR10G7, SLC26A3, DMXL1, DORIP1, ERCC1, GOLGA8Q, SMR3A, UBQLNL, A1CF, MMP10, NMUR2, PRR27, CLCN5, RFTN2, OR4K5, TTC39C, NEO1, IDO2, NEBL, FMO3, MIURF, COL14A1,
SUGCT, ACSS3, CMC2, SLC13A1, OTOL1, STEAP2, FABP2, OR4K2, CD163L1, PCDHB14, POU2F1, OR4Q3, DSG4, TAFA2, ITGBL1, NFAT5, AFF3, ALMS1, FSTL5, NOX3, OR1B1, ADH6, ICOS, OR10AG1, MS4A3,
SPRY1, VAPB, ZBBX, IL22RA2, GARIN4, PI3, AGR3, MMP1, OR8B8, XIRP2, MRPL15, RBMXL2, OMD, ZKSCAN2, SGMS2, ANKEF1, MRPL54, EFCAB11, DCN, IBSP, HSD17B2, TDP1, ABCA10, PIK3C2G, FUT5,
TRIM49D2, OR4C11, OR52H1, ZNF770, SLC9A9, SHROOM3, SMCP, OR52N4, NDUFAF5, BMP4, OR1L3, CCNB3, AP1AR, TAAR2, CHRNA9, EPGN, AAR2, MAP3K19, EPYC, PLA2G4A, GALNT15, ANGPTL3, DKK2, UBE2NL, EQTN,
PDE6C, HTR3B, LEAP2, MYH8, JHY, GLB1L3, SPATA9, KRTAP20-4, DNAJB13, CEP41, OR4S2, PRRG4, DMAC1, KIF20B, KDM3A, OR8J2, DTX3L, RPE65, PPIAL4E, APOL3, OR13C5, RFPL4B, SOSTDC1, KLHL5, ZBTB40,
TCIM, SLC31A2, OR4D10, MMP12, GLRA2, PHKA1, FPGT-TNNI3K, PTPN11, SH2D1A, RPAIN, OR5D16, RPL6, SH3YL1, OR10H2, NECTIN3, OR5W2, SLC39A12, ADPRH, LOC105378220, LIPH, OR9H1, TRPC6, GKN2, BRIX1, ZFC3H1,
EYA1, CENPI, BTG4, OR6P1, VCX, NUBPL, FAM186B, PPM1A, METAP2, HOATZ, ICMT, COX7A2, COG3, WDR26, AMPD1, PRSS27, NMS, RNF10, SPSB1, TLE2, UBE2E3, NHLH2, SLC39A13-AS1, FSHB, NCOA7,
ANKRD53, ODAM, OR8K5, ABCC1, VCL, SRSF8, AZU1, CENPO, JAG1, ING3, KLRF1, BCKDK, MAGEA4, S1PR3, FKBP7, BICRA, ETNK1, PMF1-BGLAP, TRIP4, FAABTP, PCLAF, OR4L1, UBA3, OR2AP1, PDE8B,
OR6Y1, KRT24, ENTHD1, GJA8, SCYL2, CLEC17A, DEFB130A, DLX1, CHCHD2, CPA5, TRIM22, MSRB3, L3MBTL1, FYCO1, OR5L2, PCGF6, GFRA1, CD163, SAMD9L, GPRC6A, SLC38A9, CERKL, RGS18, ADAMTS13, MC2R,
ARHGEF26, GTPBP1, REXO2, CLEC3B, IMPG1, SPDYE8, GFRAL, OR2L3, GABRR2, GLYATL3, IL33, OR5I1, CD101, ELMOD1, LUZP2, ERC2, BRINP2, TNFAIP3, DEFB106A, SERF1A, SERF1B, CXXC4, LYRM7, PRXL2A, MGA,
PPIG, MUC15, DEFB107B, DUSP28, CLEC7A, PRKG2, AGPAT5, GABRG2, OR8K1, CLEC2D, CR1, PCDHGB3, KLRC1, ABCC9, TAS2R39, OR5H6, GZMH, GHRHR, PABPC5, CSN1S1, CLDN14, TNFRSF11B, GRAMD2B, CEP128, RBMX,
KRT28, DRC8, OR8B3, ZNF519, BMPER, OR10G8, CYP7A1, OR5V1, TBR1, HIVEP2, OR8J3, LHX8, PAQR3, TPX2, SPINK14, GLYAT, OR11H7, NPIPB11, PBRM1, MYPN, HRNR, CLDN17, AK5, CSNK2A2IP, TMEM165,
SORBS2, OR4A47, SMU1, RRM2, IGSF6, FBXO45, RNF125, SALL4, PALMD, GULP1, COL28A1, RNF222, HTN3, ALG13, EI24, DSPP, NAALAD2, B3GNT4, SEC24C, DCBLD1, OR4K14, COLEC10, KLRC2, LURAP1L, PM20D2,
AP5M1, IGSF23, MCM3AP, MALRD1, UBN2, MINDY2, CFAP300, DCTN3, PHLPP1, KRTAP4-9, IL18R1, LOC100996750, TNFSF15, HYAL4, TXLNB, LDHB, COL4A2, SLC25A16, ITFG1, DTX4, AASDHPPT, CSF1, SORBS3, TMC5, QPCT,
GPR65, KLF7, KRTAP19-3, THEMIS, PFDN4, MYRFL, PCDHA6, S1PR1, CYLC1, H2BC4, UBAP1L, OR2A1, NUP205, PRR23D2, TRIM51G, CFH, IFT88, ADGRL2, SERPINI2, CCDC179, OR5H15, KLRB1, ACRV1, HYLS1, DYTN,
TECRL, ANGPTL1, PRC1, ANKRD30B, MAGOHB, XTBD1, TMC1, CDK10, OR4C15, ARPP21, SNX7, RCBTB2, PCDHGA10, HOXC4, RBM46, ITPRID1, KDM4F, LRRC28, SERPINB3, SERPINB4, ARL13A, VSTM4, KRTAP17-1, COX6A2, RPS6KB1,
EFCAB3, KERA, CLK4, EXOSC3, CYP2C19, TUBD1, ANXA1, SDC2, NECAP1, TRIM40, DTNA, PGAP1, GPR52, ASB15, NR3C1, SNX24, OR6C4, KRTAP22-1, AWAT1, RASAL2, PNPLA8, OR52E5, VN1R5, SLF1, CPHXL,
VWA5A, SCYGR2, DISP1, DDAH1, REG3A, CAPN13, OR2AT4, TMEM106B, IGF2R, PCDHA11, CYP3A43, B3GLCT, SLC25A33, HMBS, MUC7, PREX2, ZNF93, PTPRU, OR6K3, UTS2, STS, VWA2, RPA3, ACBD7, HTR2A,
CD83, OR4E1, GORASP2, MMP27, RDH12, ZNF880, MBD3L5, PRODH2, SLMAP, SACK1B, RTCA, VMA21, UBXN4, TFEC, ARHGEF33, CNTN1, GPSM2, F8, BCO2, JADE3, GPR32, HAO1, GARIN1B, UNC5C, SLC25A38,
HOXA6, RETN, SMIM17, PTHLH, CTXN2, OR4K13, KLF5, PRAMEF17, PLSCR5, MARCKS, TFAP2D, PCDHGB5, MRPL40, MRPL47, IL12B, SMG8, PPP1R3A, OR10T2, ARSH, SLC25A41, MEP1A, ZNF431, OR5H1, MTNR1B, SEMA3C,
OSTC, YPEL2, TARBP2, MEI4, IL24, OR4D6, DAZL, TFAP2B, BAG2, ADRA1B, TGM3, NR2F1, SGCA, GLCCI1, PCDHA1, MAP1LC3C, LECT2, CHST7, KRT39, IL27, AGAP4, MAPK4, P2RY13, OR4A16, CNKSR2,
AARSD1, SPECC1, KLRC4-KLRK1, FOXG1, SARS2, WASF3, OR6C65, CEP290, FTO, TINAGL1, CDC16, LIPJ, ICE1, MARCHF7, FMC1-LUC7L2, TMED6, MUSK, NAP1L2, LRRC39, PIAS2, BRPF3, GPR22, USP25, ZNF99, COX7C,
KIT, DEPDC5, ADD3, CLDN18, STAT4, BCL2A1, OR2AK2, OR6C75, FZD1, MMP2, PARP15, OTOGL, ZBTB33, CXCL9, MBD3L2, PEX19, CST9L, SUPT6H, IFNA8, OR5P3, VPS45, PVRIG, OLAH, IL2, SQOR,
IL18RAP, NGLY1, ADAM18, BHMT, SPDL1, GPC6, AADAC, OR56B1, CD82, LYZL1, RIOK3, MROH2A, OR5AS1, RAMP2, SLC10A4, PLXNA2, LEMD3, MAGED4, MCU, RPL36, LCLAT1, LIN28B, RHNO1, RPS27L, LCE3C,
OR13C2, NREP, KCTD6, OR5M8, HPGDS, CNGB3, LMOD2, TMIGD3, ZC2HC1B, KRTAP20-2, DSG3, OAS3, DGCR6L, OR52R1, OR6F1, WDR7, ZSCAN9, GPR45, CHIA, DEFB125, NEUROD4, CD38, FAT4, OR4C46, OR6A2,
ELSPBP1, RAB14, MAK16, OVOL2, CPAMD8, RBM14-RBM4, AGMO, KIFC3, EPHA3, NEIL1, TROAP, NSUN6, ZP4, SPATS2L, SLC7A2, CCDC74A, TIMM50, NTNG2, TARDBP, ADRM1, CA3, OR2W3, KCNMB4, FFAR3, MLLT3,
ARL5B, PARS2, SSBP1, CASP14, UCMA, SELENOW, ITGAV, NDEL1, STARD3NL, FANCC, OR14J1, SCO1, ABCB1, UNCX, IL15, MS4A1, OR9I1, MPV17L, CLPSL1, GPA33, C6orf89, KIF2B, YY2, METTL2B, NDUFA8,
SLC5A12, ASB14, NBPF19, IFNAR1, VANGL2, CRYAB, ZMAT4, PTPRQ, OR7C2, CDKL4, ASB4, FAM240A, ZNF117, HLA-DQB2, GGA1, NAT9, RAPGEF3, CHMP6, OR7A5, RGS1, TRIM6-TRIM34, APBB1IP, POLR3F, ZNF620, KRT222,
EHF, CNBD1, PRKG1, PMEPA1, IFI16, PLGLB2, CLCA4, BCAS4, ZBED3, NUP133, GABRG1, SNX12, ZNF619, CTIF, DHRS9, RNASE7, GYS2, OR8S1, GUCY2D, POSTN, OR13D1, ARHGEF10L, ADAD1, NEU3, ERMP1,
BCS1L, CASP1, DMAP1, ERV3-1, CUTC, ATP11C, TRPS1, CFHR3, IMMP1L, OR7C1, CCNG1, CSDE1, CXCL11, LEKR1, ZNF444, RPS8, TRPC1, MARCHF9, CMKLR2, DEFB130B, SPATA31F1, SLC38A12, EVI2B, SPATA13, GSTA1,
GSTA2, VHL, MAB21L2, TDRD15, MORC4, MANBAL, CCNJ, SLITRK5, SLITRK1, FLG2, ERCC6L, PPP1R12B, OR9K2, POLR1A, RNASEL, MACC1, TCEAL2, DNAJA1, FAM216B, GNAS, COX15, CYLD, OR5F1, APTX, CACNA1D,
NME9, AMTN, IQCJ, SCARB1, TMEM176B, FAM24A, SRI, LIPK, PCDHA5, MLPH, STAM, FIGN, NUBP2, ATP12A, MSX2, MYH15, CASP10, ZFP1, TOR1AIP1, ZSCAN30, ZNF585A, TMEM126A, ZNF195, MYH1, FAM240B,
GALNTL6, PITPNC1, ASXL3, HSPA4L, EMB, FERMT3, OR2M2, ABCB5, TEAD1, TEX15, PCDHGA7, BPIFB6, EVA1A, OR2M3, GLRX2, ZNF2, ERMN, MPZL3, CELA2B, ACSM4, IPO5, PPFIBP1, ANKUB1, SULT1C3, DBF4B,
POLM, EIF4EBP2, OR52A1, DEFB105B, FBN2, CPLX4, EVI5, RASSF6, MPG, OR2G3, NUDCD1, MAGED2, WWTR1, ELK4, ZNF235, ARHGAP11B, ASPN, ZNF107, OR4K1, TPBG, SLC35G1, ZNF664, TRIM13, DHDH, LCE1F,
EDA, RALGPS2, NKX2-2, PCDHB12, ARID2, FBXW10, OPN5, OPN3, OOSP1, GPR87, OR2L13, PYROXD1, RNF180, TRIM49C, OR51M1, OCLN, PAPOLG, MTFP1, MTR, TUT7, H3-3A, H4C7, FUBP3, SKA3, TMEM252,
OR5B2, MTUS2, TLR10, SEMG1, OR7G2, MYCN, ADAM28, TNMD, NLRP4, DEFB127, NEUROD1, OR5A2, SPAG6, MYO1B, GTPBP8, GLIS3, HAUS2, OR12D2, ATP1B3, LRRC57, CRISP3, TRO, CSRP3, PLEKHG7, OR5P2,
MBNL2, KBTBD11, HINT3, RAB44, IFT22, PCDHB13, IL31RA, LIX1, PRKCH, TBX6, NPIPB8, SHPRH, RGMB, TMEM106A, MGAT4C, SNU13, PCNX1, PPP1R2C, VPS13A, RAB33B, LRRC37A2, LSM6, HOXA2, INPP1, SMIM19,
RIPPLY2, NRDE2, MRPL19, CCL18, TMSB4Y, IL33R, OR5D13, IL20RB, KLHL4, CTLA4, OR2T12, ZKSCAN8, CYP4Z1, SULT1C4, GALNT18, OR10G9, GALNT5, LYPD6, SMC4, TENM3, RNF133, AFF1, SEC24A, OR52B6, KNSTRN,
MTERF3, DET1, LMO1, CASP4, UGP2, OR8A1, SEMA6D, MAGEB10, MYO3A, TSLIG1, NUSAP1, ZNF583, GSPT2, JAGN1, OR51B2, ACP2, TNPO1, PCCB, ACYP1, MYH2, GPR34, PANK2, SUCLG1, RTRAF, HIKESHI,
GET1, MTRES1, RIGI, TOGARAM2, ZNF892, SSU72L3, ITGAD, TTC23, FBXO16, ERVV-1, KLHL15, WDR17, CLEC1B, SMARCC1, DMRTA1, TTC21B, ZNF595, ANKS4B, CAPZA2, LMOD3, TRIM55, PROSER1, SPATA7, SPINK8, HAVCR1,
SCRN3, SLC6A15, RNASE12, JAK2, DYNC2LI1, KLHL8, KRTAP19-5, OLR1, PCDHGB4, KRT18, UGT3A1, SCN3A, QSER1, IL36RN, MIPOL1, GEMIN2, ATXN7L3B, KCTD4, IFT54, DPH6, NLRP11, KRTAP4-8, PCDHGA11, MRRF, SPAG5,
UBASH3B, ADCYAP1, MPP2, OR5M11, SLC39A14, OR2G6, SLC35B1, ZNF691, OCSTAMP, HEPACAM2, PKN2, OR52B4, CA13, CEP97, TMEM218, USP53, SENP5, SAMM50, KRTAP4-11, ADGB, OTUD6B, MYOM2, TNFSF11, CSTL1, PSMC2,
FDX1, CASP8, KRT20, OR4C3, TMEM244, PCDHB3, THAP5, SOX4, OSBPL1A, FPR1, IL12RB2, RAB43, PCDHA4, SAXO1, RRAGA, PCDHB16, LTBP1, FIG4, SERTAD4, PYDC2, VIM, DSG1, ESM1, PIK3C3, OR2J1,
SUMO4, TEK, TLR4, OR6K6, STK26, FURIN, ZFP2, LRRC70, ASIC5, MRPS30, ARL14EPL, NOSTRIN, RPS7, VDAC2, OR6C68, CWC22, TRPC7, ZC3HAV1, GPX3, OR10H4, C3AR1, SELENOI, H2AC25, KICS2, MPIG6B,
MTLN, CIRSR, SPATA31G1, GPC3, PLD3, CDCA4, HSFY2, KRTAP8-1, UCHL1, SCTR, SLC22A7, MUC21, WDR54, PIGA, PA2G4, RUNX1, IQCF5, OR8B2, COX7A2L, KBTBD2, EXT2, THYN1, CER1, ZDHHC22, GABRR3,
MDFI, PLXNA4, LGALS3, TRPC5OS, TMCO5A, PRAMEF26, HAUS6, MSS51, OR1A2, UMPS, PPARG, HEATR3, NTRK2, OR51B4, CDKL1, TMEM260, SYNGAP1, PLAAT1, TMEM273, H2AC11, MINDY4B, SSU72L2, FOXN3, SLC18A1, SMPD1,
INPP4A, OR2T33, RIPK2, KRTAP3-3, DPH2, NFKBIZ, ANTXRL, HOOK3, FAM50B, DAPK2, ZNF708, DACT1, CAV2, KRTAP21-2, OR2T10, KRTAP6-3, OR9Q2, LALBA, DTWD2, ABHD17C, NEURL1B, CD86, NCAM1, CCNY, OR5AC2,
USH2A, IL37, WNT5B, TDO2, CHD1L, MYO16, WNT8B, GPR183, RAB23, CHCHD1, BRMS1L, SDCBP, ARSF, CA1, PBOV1, ARHGAP33, NME5, CCNB2, IRAK3, TM4SF4, PCDHB6, CD40LG, SEZ6, KIAA1586, FGD2,
GJA9, CISD1, FSIP2, ZNF175, RALGPS1, PCDHA7, PCDHA9, ACMSD, FAR1, KRTAP22-2, TMEM17, NT5C3B, DEPTOR, UBLCP1, TLR2, PLEKHA6, SLAMF7, SEMA3A, NPIPB7, ZNF681, HADH, GAPT, USP43, ATG7, COMMD3,
CYP2C8, SLC2A2, RALGAPB, GASK1A, OR52P1, NPIPB12, DEFB109B, TMT1A, PPIAP39, CHMP7, SRD5A3, FOXN2, KRTAP3-1, PDHA2, SCN1A, NOBOX, ZIM3, PRSS38, CHCHD7, ROCK2, BBOX1, PLCL2, THNSL1, OR52K1, PCDHGA5,
ZC3H6, ADAM2, POU1F1, CXCR4, DAPK1, HSD17B12, HSD17B13, ZNF546, GP2, HVCN1, APOH, BMX, CCDC7, TMEM150B, ZKSCAN3, GLTPD2, AKR1A1, FER, TMEM156, TMPRSS15, GSTO1, LARP1B, XPR1, KCTD3, KCTD5,
FAM171B, COMMD3-BMI1, NABP1, NDUFB5, SPINK13, NPIPA5, KLHL28, FAM229B, VPS26A, OR51L1, GNAO1, MROH2B, PLAG1, TNFAIP6, TNIP3, FSD2, TAS2R8, GABRA2, SLC30A6, CHGA, ATG10, OSGIN2, IRAK2, PCDHB8, FGL2,
GNL2, KDELR2, STK17A, TMPRSS11E, UQCRC2, OR1Q1, TMEM144, P2RY1, BCAP29, DDX46, SLFN12, ERI1, SP140, ITFG2, MYH10, PRRT1, DERA, OR2L8, TRMT11, VSIG1, TRIM49B, OR8G1, SERPINA7, HSPA4, RPN2,
ZNF608, GCG, COMMD4, SEMA4B, PRRC2C, ATOSA, PABIR3, MAGT1, OSBP2, OR2M7, ZFP64, ERP29, PPP1R3C, CTTN, NDUFB4, SCN8A, DPPA3, MOGAT1, FAM184A, PAPPA2, OR2T27, TCF7L2, ZNF17, CYB5R4, TARP,
LYRM1, ERI2, PNPLA5, TOX4, MLANA, VN1R2, OR6N1, VEGFD, GARIN2, KRTAP1-4, DCT, OSTM1, ZNF596, MFSD11, APPL2, DTWD1, NDUFA12, ZWINT, ATXN1L, NR2E1, FAM227B, LYZL4, MRGBP, CCDC83, ABCA5,
NCK2, SLC39A13, SLC44A1, C1GALT1C1L, TBC1D8B, PPIAL4D, PPIAL4G, PARM1, SPRR1A, RNPC3, NXT2, ZNF713, CHGB, EHBP1, TMTC3, ANKRD22, MIER3, CD274, ARHGAP5, CDK7, CDK8, AKR1E2, TLR7, MNAT1, GKN1,
CDSN, ATF7IP, PCDHGC3, RNF182, STX19, TWNK, CFAP299, PPIAL4H, OR14L1, RAD9B, MUC13, ZNF624, ALPK3, SNTN, CCDC82, TAS2R19, B3GALT1, BTLA, JRKL, MS4A4A, TMEM225, SAC3D1, OR5B21, DLC1, TAFA4,
WDR19, F13B, ZGLP1, SIAH3, THAP1, LTA4H, BCO1, SPATA45, PTRH2, GOLGA6D, GOLGA6C, GOLGA6B, OR5H14, OR2M4, TRAPPC12, OR56A4, NSUN3, SRRM2, IL13RA1, FBXL5, OR3A2, CYBB, TMEM181, AGO3, ANKRD37,
FUT8, KCNH5, LRRC31, ANGPTL5, TPH2, ZNF765, RXRG, ZNF268, FTSJ1, TCEAL7, MDM4, LCN15, MBTPS2, ZBED11, GNAT3, ROBO2, ARHGEF11, ADH1B, ADH1A, EHD1, TXNDC8, HEATR4, IGFL4, FIGNL1, TNFRSF13B,
IFNA2, IFNA1, RNF17, TMEM14B, HABP2, CETN3, AMBP, OR8D4, GOLGA6L9, GOLGA6L4, TMEM232, OR2A14, CCDC91, SAA2, GPR82, SOAT1, PKHD1, IARS2, HTRA1, SFTPA1, DEFB108B, MRTFB, COQ8A, TEX46, OOSP4B,
OOSP4A, OR1R1, CHMP1B, TRIML2, IL21, ASXL1, TSPAN13, TYR, HMGB4, HOXA1, AICDA, SFRP4, NEDD1, CLEC4M, KCNF1, PDXDC1, CST9, ABCG1, TMCC2, ZHX2, GNG5, DDX5, PRR5L, MSTN, LRIG3,
FAM114A2, RNF141, CDC20, TCN1, SNX10, KRTAP13-2, SGCD, SNRNP70, EXOC4, SPTSSA, C1D, USP13, TJP1, SENP8, RPL17-C18orf32, OGN, MFAP3, NOL6, HADHB, CCL7, TMEM191B, KRTAP21-1, UGT1A7, OR2A42, TMEM176A,
BTN1A1, LRRTM4, LNP1, ARHGEF4, OR11H6, YTHDC2, ZNF18, TMPRSS11B, DNAI2, OR2A5, RTCB, NIPA1, GZMK, C1QTNF3, KRTAP6-1, NPIPB3, NPIPB4, OR7D4, TRIM38, CYP2C9, DUSP5, FKBP4, TMOD4, TMOD1, TOMM70,
TMEM94, VXN, SMIM35, EPCIP, AQP9, DDX56, SPACA7, VRK1, ATP6AP2, C1QTNF1, CARMIL1, STMP1, KRTAP26-1, SCUBE2, ZNF426, CSRNP3, PCDHGA2, EMP1, EFCAB8, OR6X1, GOLGA6L22, LPXN, ADGRF3, SLC22A5, ASCL5,
ZNF485, TAS2R13, HBB, TIAM2, AFM, CNTNAP4, TRIM15, MVK, PLEKHG1, LIPM, H2BC9, CALHM4, GOLGA6L25, TRAPPC6A, GOLGA8A, PCNP, REG1A, HPCA, MNDA, PSG9, PSG3, UBXN11, SORCS3, ANKFN1, CD52,
CYP27C1, MT1F, RFC3, TUBAL3, PSG11, PSMD9, LPL, SLC25A24, ZNF486, INTS8, GAP43, CDK15, MSI2, LUM, KYNU, RGPD1, BIRC3, MID2, SNAP23, ZNF106, EHHADH, CCDC61, PLXDC2, VTA1, ARHGEF7,
SLC5A4, CCDC117, ZNF326, RNASEH1, FCER2, SYVN1, BAZ2B, YARS2, SPDYA, SASH3, PPOX, DNAL1, DAD1, ZNF689, OR10C1, PELI2, CEACAM8, USP5, SPART, ARSL, DOP1A, PGAP6, RTL9, SYT15B, SNRPD2,
PSG5, MRAP, ARG2, OR7E24, UBQLN2, CERS4, CDC5L, NSUN7, ACSM5, ZNF214, USP32, KCNJ16, ASL, GALNT1, GPRASP1, CEP44, PPP4R2, RTP1, TMC2, CTPS1, RAB3IP, WWC1, UBE2F, LRRC2, CNN2,
TCHHL1, PSMC6, MYBPC1, RWDD1, ADGRG4, EHD2, CYTIP, BNIP1, TVP23C-CDRT4, ARK2N, RNF215, GRHL3, PDILT, PEX5, POMP, TNFRSF17, CD79A, FGGY, MSMO1, EAPP, RNF185, PRPF38A, LMNTD1, JADE2, SEMA4F,
TENT2, PLPPR4
